Organism: Homo sapiens
Source: Enrichr library ARCHS4 TFs Coexp
Set type: genes whose expression correlates most with the named gene across public RNA-seq samples
Resource: http://amp.pharm.mssm.edu/archs4

Genes (299):
RP11-749H20.3, PDE1C, AC096921.2, ATP5MC2P3, PHB1P8, RP11-693N9.2, FSIP2, CALHM1, AC008072.1, ADAM3A, POTEC, RP11-427P5.3, TCP10L3, RP11-178D12.2, CTC-281F24.3, ANKRD20A8P, RP11-455G16.1, FBXO15, ATP5F1AP10, RPS4XP21, UNC50, ZNF708, CDKL3, SLITRK3, WDPCP,
LYPD5, DDHD1, SNX29P2, RP5-1000K24.2, C12orf60, INTU, ASTN2, KRT40, RP11-307A17.2, METTL4, RP11-460G11.2, HSPA8P9, ROPN1B, ANKRD20A19P, SLC13A4, OLFM5P, PTPN20CP, STOML1, ASB10, C12orf42, TSC1, RP4-635A23.3, CYSLTR1, CFAP92, HTN1,
SERPINA9, GSTO2, GADL1, SEC14L5, ZAN, AKR7L, LRRC34, GSG1, ZNF549, TTC3P1, CCDC169, DYNAP, AC090958.1, INHCAP, SLFN12L, SPATA6L, RP3-341D10.1, DOCK8-AS1, ASB3, TMPRSS11GP, KLF8, CBLL1, SETSIP, COX7A2P2, VN1R1,
ZC3H11D, BNC2, BPIFB9P, RP11-608O8.2, BRWD1, OLA1P3, DCSTAMP, ZNF37BP, ATP6AP1L, SLC30A3, ZNF200, USP32P2, DNM1P46, TPH2, GPC5, ABCA9, C2orf81, ASB7, OR7E66P, OFD1P6Y, CYP46A1, TAF9B, RPL23P10, AC073464.11, ZNF780A,
THRB, RP11-244H3.4, SIGLEC15, COG6, TEX35, RP3-454G6.2, RP13-401N8.3, IL12RB1, OPRM1, PRDM15, AC126365.1, MTMR9, AL023875.1, ZNF790, GRAMD4P3, VPS13B, PARP4P2, IMPDH1P6, ZNF333, ANKRD30BP2, TPTE2, HTRA4, TMEM212, THADA, NOPCHAP1,
RP11-386I23.1, IRAG2, COLEC10, TRAPPC3L, MTND4P14, B4GALNT2, PCSK5, MACROD2, RP11-49K24.9, SLC4A5, CCDC144BP, PNPLA4, DELEC1, AZI2, FAM228B, AC007875.2, RPAP2, CHIA, FITM2, RP11-252A24.2, HTR3A, RNF146, LDHAL6CP, RP11-708L7.9, ALPK1,
MGAT4C, AC107081.1, RP11-423F24.3, KCNH5, VN1R51P, RP11-432M8.5, SLC71A3P, ZNF37A, CFLAR, LHFPL5, GNRHR2, USP42, TMPOP1, PPIAP2, CCDC144NL, RP1-274L7.4, NXNL2, LYARP1, PDK1, OR9N1P, RPL7P2, HELB, MYCBPAP, N4BP2L2, RP5-961K14.2,
ZBTB21, PRSS46P, ZNF615, RP11-321E2.2, AKR1B15, MIOS, RP11-153M7.3, SH2D6, CRLF3, EFCAB3, RP11-453N18.1, ANXA2P1, ERAS, GVQW1, NDUFS5P1, ZNF589, NPAP1, RPGRIP1, AK5, IGFL4, RGS13, SEL1L2, BLOC1S6, LINC02898, KCTD9P6,
ODF2L, TRAV1-1, TTC23L, OR2AT4, GPBP1, EYA4, AC091493.1, CIMIP6, RP11-586K12.13, INSL6, CCDC83, RGPD5, WTIP, HMGB4, RPL18P11, CHRM5, FAM197Y8, RP11-606P2.1, AC125634.1, RP11-175P13.3, UNC80, KCNE4, RP11-174O3.3, BCLAF3, MIPOL1,
DRD5, FAM241A, FRK, MTND1P10, OFCC1, GYG2P1, ZNF850, MPLKIP, ADAM6, MARK2P4, KIAA1328, UNC93A, CYP7B1, SULT1B1, CCDC122, STPG2, BMS1P17, RP11-462B18.3, RP11-15B24.5, HMGN2P27, CTC-559E9.13, TIGD1, RP11-403I13.10, RP5-1063M23.3, KYNU,
ADAMTSL3, GTF2IP11, ATP5F1AP1, ZNF487, RP13-512J5.1, RP11-311B14.1, GLDCP1, LGALS14, FASLG, EPPIN, ARMH2, PRUNE1P1, SLAMF9, CFAP69, RP11-526A4.1, AB019441.29, MBD5, AC002069.5, SEC22C, MORC4, REXO1L1P, GSTCD, PHKB, SULT1C5P, DNAJC24,
CLN5, AC104843.3, MFAP1P1, FNIP1, EIF3EP2, HIGD1B, RSU1P2, FOXS1, AC024560.3, TMEM210, GK5, CCDC144A, FTO, RAD17P1, AP002962.1, MLLT10P1, TCEANC, RP11-40A7.2, ITFG2, CYCSP34, RP4-682E18.1, DGLUCY, ZPBP2, HTR3B

Gene list: PROX2 human tf ARCHS4 coexpression
